Organism: Homo sapiens
Source: DSigDB
Evidence: ChEMBL activity

Targets (1):
- HSP90AB1 (heat shock protein 90 alpha family class B member 1)

Compound: coumermycin a1
